Organism: Homo sapiens
Source: Harmonizome dataset HPO Gene-Disease Associations
Set type: phenotype
Association: gene-phenotype associations by mapping disease genes to disease phenotypes
Measurement: association by data aggregation

Genes (8):
- ADAMTS18 (ADAM metallopeptidase with thrombospondin type 1 motif 18)
- CHMP4B (charged multivesicular body protein 4B)
- CNBP (CCHC-type zinc finger nucleic acid binding protein)
- IMPG2 (interphotoreceptor matrix proteoglycan 2)
- NF2 (NF2, moesin-ezrin-radixin like (MERLIN) tumor suppressor)
- OAT (ornithine aminotransferase)
- OFD1 (OFD1 centriole and centriolar satellite protein)
- RBP3 (retinol binding protein 3)

Gene set: posterior subcapsular cataract
A type of cataract affecting the posterior pole of lens immediately adjacent to ('beneath') the Lens capsule. (Human Phenotype Ontology, HP_0007787)
Link: http://compbio.charite.de/hpoweb/showterm?id=HP:0007787
